Kinase: FYN (FYN proto-oncogene, Src family tyrosine kinase)
Species: Homo sapiens
Database: KEA3, The Kinase Library library
Content: substrates predicted from peptide-array kinase motifs

Predicted substrates (80):
- ABCC2 (ATP binding cassette subfamily C member 2)
- ARAP3 (ArfGAP with RhoGAP domain, ankyrin repeat and PH domain 3)
- ARHGEF12 (Rho guanine nucleotide exchange factor 12)
- ARHGEF15 (Rho guanine nucleotide exchange factor 15)
- ARHGEF2 (Rho/Rac guanine nucleotide exchange factor 2)
- CDK1 (cyclin dependent kinase 1)
- CDK11A (cyclin dependent kinase 11A)
- CDK11B (cyclin dependent kinase 11B)
- CDK2 (cyclin dependent kinase 2)
- CDK3 (cyclin dependent kinase 3)
- CDK5 (cyclin dependent kinase 5)
- CHERP (calcium homeostasis endoplasmic reticulum protein)
- CHGB (chromogranin B)
- CSNK2A2 (casein kinase 2 alpha 2)
- CTTN (cortactin)
- DAB1 (DAB adaptor protein 1)
- DAPP1 (dual adaptor of phosphotyrosine and 3-phosphoinositides 1)
- DBNL (drebrin like)
- DOK3 (docking protein 3)
- EIF4A3 (eukaryotic translation initiation factor 4A3)
- F5 (coagulation factor V)
- FAT2 (FAT atypical cadherin 2)
- FHIT (fragile histidine triad diadenosine triphosphatase)
- FRK (fyn related Src family tyrosine kinase)
- FYB1 (FYN binding protein 1)
- GIMAP1 (GTPase, IMAP family member 1)
- GIMAP1-GIMAP5 (GIMAP1-GIMAP5 readthrough)
- GTF2E1 (general transcription factor IIE subunit 1)
- HAVCR2 (hepatitis A virus cellular receptor 2)
- HDAC3 (histone deacetylase 3)
- HNRNPF (heterogeneous nuclear ribonucleoprotein F)
- HNRNPH1 (heterogeneous nuclear ribonucleoprotein H1)
- HSP90AA1 (heat shock protein 90 alpha family class A member 1)
- HSP90AB1 (heat shock protein 90 alpha family class B member 1)
- INPP5D (inositol polyphosphate-5-phosphatase D)
- LILRB1 (leukocyte immunoglobulin like receptor B1)
- LILRB2 (leukocyte immunoglobulin like receptor B2)
- LILRB3 (leukocyte immunoglobulin like receptor B3)
- LIME1 (Lck interacting transmembrane adaptor 1)
- LSM14B (LSM family member 14B)
- MAGI1 (membrane associated guanylate kinase, WW and PDZ domain containing 1)
- MDM2 (MDM2 proto-oncogene)
- NDFIP2 (Nedd4 family interacting protein 2)
- NYAP2 (neuronal tyrosine-phosphorylated phosphoinositide-3-kinase adaptor 2)
- OSBPL11 (oxysterol binding protein like 11)
- P3R3URF-PIK3R3 (P3R3URF-PIK3R3 readthrough)
- PAG1 (phosphoprotein membrane anchor with glycosphingolipid microdomains 1)
- PDPK1 (3-phosphoinositide dependent protein kinase 1)
- PGRMC1 (progesterone receptor membrane component 1)
- PI4KA (phosphatidylinositol 4-kinase alpha)
- PIK3AP1 (phosphoinositide-3-kinase adaptor protein 1)
- PIK3R1 (phosphoinositide-3-kinase regulatory subunit 1)
- PIK3R2 (phosphoinositide-3-kinase regulatory subunit 2)
- PIK3R3 (phosphoinositide-3-kinase regulatory subunit 3)
- PITX1 (paired like homeodomain 1)
- PLXNB1 (plexin B1)
- PRAG1 (PEAK1 related, kinase-activating pseudokinase 1)
- PRKD1 (protein kinase D1)
- PRKD2 (protein kinase D2)
- PTK2B (protein tyrosine kinase 2 beta)
- PTPRT (protein tyrosine phosphatase receptor type T)
- PTTG1IP (PTTG1 interacting protein)
- RABGAP1L (RAB GTPase activating protein 1 like)
- RPL4 (ribosomal protein L4)
- SKAP1 (src kinase associated phosphoprotein 1)
- SKAP2 (src kinase associated phosphoprotein 2)
- SNRNP70 (small nuclear ribonucleoprotein U1 subunit 70)
- SNW1 (SNW domain containing 1)
- SON (SON DNA and RNA binding protein)
- SYNE2 (spectrin repeat containing nuclear envelope protein 2)
- TLR4 (toll like receptor 4)
- TMC5 (transmembrane channel like 5)
- TOM1L1 (target of myb1 like 1 membrane trafficking protein)
- TRIP10 (thyroid hormone receptor interactor 10)
- U2SURP (U2 snRNP associated SURP domain containing)
- VAV1 (vav guanine nucleotide exchange factor 1)
- VAV2 (vav guanine nucleotide exchange factor 2)
- VAV3 (vav guanine nucleotide exchange factor 3)
- VCP (valosin containing protein)
- ZCCHC3 (zinc finger CCHC-type containing 3)
